# GOBP_REGULATION_OF_NERVOUS_SYSTEM_PROCESS

Organism: Mus musculus
Source: MSigDB 2026.2.Mm, GO biological process

regulation of nervous system process

Members (182):
Abat, Acp3, Adora1, Adrb2, Afdn, Agt, App, Atpsckmt, Avp, Avpr1a, Baiap2, C3, Cacnb3, Calca, Cartpt, Cbln1, Ccl3, Ccn3, Cdk18, Celf4, Chrna2, Chrna5, Chrna7, Chrnb4, Cntnap2,
Crh, Cst7, Ctsc, Cux2, Dag1, Dbn1, Dicer1, Dlg4, Dmpk, Drd4, Dvl1, Egr2, Eif2ak3, Eif4a3, Eif4a3l1, Eif4a3l2, Elovl4, Erbb4, Fabp5, Fgf12, Fgfbp3, Fig4, Fmr1, Gba1, Ghrl,
Ghsr, Glra1, Gpr171, Gpr35, Gria1, Gria2, Grik1, Grik2, Grin1, Grin2a, Grin2b, Grin2c, Grin2d, Grip1, Grip2, Grk2, Grm1, Grm3, Grm5, Grp, Gsk3b, Hcrt, Hgf, Htr2c, Ifng,
Igf1, Igsf11, Igsf9b, Il10, Il10ra, Il6, Itga2, Itgax, Jam2, Kcnc4, Lpin1, Lrrk2, Mag, Mapk8ip2, Mgll, Mir23a, Mrgprx1, Mtmr2, Mtnr1b, Myrf, Nalcn, Nalf1, Ncmap, Neto1, Ngfr,
Nlgn1, Nlgn2, Nlgn3, Nlgn4l, Nmu, Nmur2, Nos3, Npy2r, Nrdc, Nrg1, Nrxn1, Nsf, Ntrk2, Ntsr1, Pard3, Pawr, Pclo, Pirt, Plk2, Pnoc, Prkar1b, Prkcz, Prkn, Pten, Ptk2b,
Pyy, Qki, Rapgef4, Reln, Rgs4, Rims1, Rims2, Rnf10, Rnf220, Rock2, S100b, S1pr2, Sgms1os1, Sh3gl1, Shank1, Shank3, Slc25a12, Slc8a2, Slc8a3, Smarca4, Smr2, Smr2l, Smr3a, Sox10, Spx,
Ssh1, Stx1a, Stx1b, Sv2a, Sv2c, Syne1, Tac1, Tac4, Tafa4, Tbc1d24, Tenm4, Tmem100, Tmem108, Tmem25, Tmem98, Tnf, Tnfrsf1b, Tnfrsf21, Tnr, Tppp, Trf, Trpa1, Trpv1, Tymp, Unc13b,
Unc79, Unc80, Wasf3, Wnt7a, Zfhx2, Zfp488, Zmynd8

Exact source: GO:0031644
